GO2000249 regulation of actin cytoskeleton reorganization
Homo sapiens, miEAA, miRWalk GO mature

microRNAs (24):
- hsa-let-7b-5p
- hsa-miR-103a-3p
- hsa-miR-122-5p
- hsa-miR-125b-5p
- hsa-miR-140-3p
- hsa-miR-140-5p
- hsa-miR-149-5p
- hsa-miR-16-5p
- hsa-miR-17-5p
- hsa-miR-181a-5p
- hsa-miR-197-3p
- hsa-miR-203a-3p
- hsa-miR-23b-3p
- hsa-miR-26b-5p
- hsa-miR-29a-3p
- hsa-miR-30a-5p
- hsa-miR-335-5p
- hsa-miR-342-3p
- hsa-miR-34a-5p
- hsa-miR-484
- hsa-miR-615-3p
- hsa-miR-877-5p
- hsa-miR-92a-3p
- hsa-miR-93-5p
